female germ-line stem cell asymmetric division
Drosophila melanogaster, Gene Ontology annotations

The self-renewing division of a germline stem cell in the female gonad, to produce a daughter stem cell and a daughter germ cell, which will divide to form the female gametes.

Identifier: GO:0048132
Synonyms: female germ-line stem cell renewal
Parent terms: is a germline stem cell asymmetric division; part of oogenesis
Aspect: biological process
Evidence codes: IDA direct assay; IGI genetic interaction; IMP mutant phenotype

Genes annotated directly (19):
- piwi (P-element induced wimpy testis): involved in, IMP PMID:9851978
- egg (eggless): involved in, IDA PMID:18493619
- l(2)gd1 (lethal (2) giant discs 1): involved in, IMP PMID:25647097
- dally (division abnormally delayed): involved in, IMP PMID:19793889
- asp (abnormal spindle): involved in, IMP PMID:15242765
- ALiX (ALG-2 interacting protein X): involved in, IMP PMID:25635693
- InR (Insulin-like receptor): involved in, IMP PMID:19336466
- twin (twin): involved in, IMP PMID:24286029
- shrb (shrub): involved in, IMP PMID:25635693; IMP PMID:25647097
- mir-7 (mir-7 stem loop): involved in, IMP PMID:19336466
- wcd (wicked): involved in, IMP PMID:19430468
- aurB (aurora B): involved in, IGI with shrb PMID:25647097
- pelo (pelota): involved in, IMP PMID:16280348
- loqs (loquacious): involved in, IMP PMID:17320391
- Su(var)3-9 (Suppressor of variegation 3-9): involved in, IDA PMID:18493619
- eff (effete): involved in, IMP PMID:19906849
- mir-278 (mir-278 stem loop): involved in, IMP PMID:19336466
- bam (bag of marbles): involved in, IMP PMID:19556547
- eIF4A (eukaryotic translation initiation factor 4A): involved in, IGI with bam PMID:19556547; IMP PMID:19556547
